GO term: negative regulation of receptor signaling pathway via JAK-STAT
Species: Drosophila melanogaster
Database: Gene Ontology annotations
Description: Any process that stops, prevents, or reduces the frequency, rate or extent of a receptor signaling pathway via JAK-STAT.
Identifier: GO:0046426
Synonyms: down regulation of JAK-STAT cascade; down-regulation of JAK-STAT cascade; downregulation of JAK-STAT cascade
Parent terms: is a regulation of receptor signaling pathway via JAK-STAT; is a negative regulation of receptor signaling pathway via STAT
Regulates: negatively regulates cell surface receptor signaling pathway via JAK-STAT
Aspect: biological process
Evidence codes: IBA biological aspect of ancestor; IDA direct assay; IGI genetic interaction; IMP mutant phenotype

Genes annotated directly (20):
- Ptp61F (Protein tyrosine phosphatase 61F): involved in, IGI with hop PMID:16055650; IMP PMID:16094372; IMP PMID:23339871; IGI with Stat92E PMID:27175018; 4 more
- et (eye transformer): involved in, IMP PMID:20624926; IDA PMID:20689801; IDA PMID:26658615
- Socs36E (Suppressor of cytokine signaling at 36E): involved in, IMP PMID:12101419; IMP PMID:15488148; IDA PMID:16049490; IDA PMID:16094372; 5 more
- Cul5 (Cullin 5): involved in, IMP PMID:23885117
- lig (lingerer): involved in, IMP PMID:23874212
- apt (apontic): involved in, IGI with Stat92E PMID:18477455
- EloB (Elongin B): involved in, IMP PMID:23885117
- mir-let7 (let-7): involved in, IMP PMID:22660319
- Su(var)2-10 (Suppressor of variegation 2-10): involved in, IGI with Stat92E PMID:11504941; IDA PMID:16094372; IBA
- Rel (Relish): involved in, IDA PMID:35905720
- E(bx) (Enhancer of bithorax): involved in, IMP PMID:19629165
- CG5953 (uncharacterized protein): involved in, IMP PMID:41038461
- pzg (putzig): involved in, IMP PMID:21385730
- Cul2 (Cullin 2): involved in, IGI with Socs36E PMID:26277564
- ken (ken and barbie): involved in, IMP PMID:16401426
- mir-279 (mir-279 stem loop): involved in, IDA PMID:21857668; IMP PMID:22305007
- EloC (Elongin C): involved in, IMP PMID:23885117
- Socs44A (Suppressor of Cytokine Signaling at 44A): involved in, IGI with hop PMID:15488148
- wdp (windpipe): involved in, IMP PMID:25923769
- Uba2 (Ubiquitin-like activating enzyme 2): involved in, IMP PMID:20841381
